Exoc8
Mus musculus, miEAA, miRTarBase mature

microRNAs (16):
- mmu-miR-5113
- mmu-miR-1896
- mmu-miR-546
- mmu-miR-1199-5p
- mmu-miR-532-5p
- mmu-miR-326-3p
- mmu-miR-3079-5p
- mmu-miR-145a-5p
- mmu-miR-511-5p
- mmu-miR-709
- mmu-miR-380-3p
- mmu-miR-3473c
- mmu-miR-298-5p
- mmu-miR-876-5p
- mmu-miR-330-5p
- mmu-miR-194-5p
